microRNA set: CACTIN-AS1
Species: Homo sapiens
Database: miEAA, NPInter mature

microRNAs (3):
hsa-miR-330-3p hsa-miR-33a-3p hsa-miR-33b-3p
